Organism: Homo sapiens
Source: TFLink, small- and large-scale evidence (part 1 of 5)

Targets (15492):
A1BG, A1CF, A2M, AAAS, AACS, AADAT, AAGAB, AAK1, AAMDC, AAMP, AANAT, AAR2, AARD, AARS1, AARS2, AARSD1, AASDH, AASDHPPT, AASS, AATF, ABAT, ABCA1, ABCA10, ABCA2, ABCA3,
ABCA4, ABCA5, ABCA7, ABCA8, ABCA9, ABCB1, ABCB10, ABCB11, ABCB4, ABCB6, ABCB7, ABCB8, ABCB9, ABCC1, ABCC10, ABCC11, ABCC12, ABCC2, ABCC3, ABCC4, ABCC5, ABCC8, ABCC9, ABCD1, ABCD2,
ABCD3, ABCD4, ABCE1, ABCF1, ABCF2, ABCF3, ABCG1, ABCG2, ABCG4, ABCG5, ABHD1, ABHD10, ABHD11, ABHD12, ABHD12B, ABHD13, ABHD14A, ABHD14A-ACY1, ABHD14B, ABHD15, ABHD16A, ABHD16B, ABHD17A, ABHD17B, ABHD17C,
ABHD18, ABHD2, ABHD3, ABHD4, ABHD5, ABHD6, ABHD8, ABI1, ABI2, ABI3, ABITRAM, ABL1, ABL2, ABLIM1, ABLIM2, ABLIM3, ABR, ABRACL, ABRAXAS1, ABRAXAS2, ABT1, ABTB1, ABTB2, ABTB3, ACAA1,
ACAA2, ACACA, ACACB, ACAD10, ACAD11, ACAD8, ACAD9, ACADL, ACADM, ACADS, ACADSB, ACADVL, ACAN, ACAP1, ACAP2, ACAP3, ACAT1, ACAT2, ACBD3, ACBD4, ACBD5, ACBD6, ACBD7, ACCS, ACD,
ACE, ACER2, ACER3, ACHE, ACIN1, ACKR1, ACKR2, ACKR3, ACKR4, ACLY, ACO1, ACO2, ACOT1, ACOT11, ACOT12, ACOT13, ACOT2, ACOT6, ACOT7, ACOT8, ACOT9, ACOX1, ACOX2, ACOX3, ACOXL,
ACP1, ACP2, ACP3, ACP5, ACP6, ACP7, ACRBP, ACSBG1, ACSBG2, ACSF2, ACSF3, ACSL1, ACSL3, ACSL4, ACSL5, ACSL6, ACSM1, ACSM2B, ACSM3, ACSM5, ACSS1, ACSS2, ACSS3, ACTA1, ACTA2,
ACTB, ACTG1, ACTL10, ACTL6A, ACTL6B, ACTL8, ACTMAP, ACTN1, ACTN2, ACTN3, ACTN4, ACTR10, ACTR1A, ACTR1B, ACTR2, ACTR3, ACTR3B, ACTR3C, ACTR5, ACTR6, ACTR8, ACTRT3, ACVR1, ACVR1B, ACVR1C,
ACVR2A, ACVRL1, ACY1, ACY3, ACYP1, ACYP2, ADA, ADA2, ADAD2, ADAM10, ADAM11, ADAM12, ADAM15, ADAM17, ADAM19, ADAM22, ADAM28, ADAM29, ADAM30, ADAM33, ADAM8, ADAM9, ADAMTS1, ADAMTS10, ADAMTS13,
ADAMTS14, ADAMTS15, ADAMTS16, ADAMTS17, ADAMTS18, ADAMTS19, ADAMTS2, ADAMTS3, ADAMTS4, ADAMTS5, ADAMTS6, ADAMTS7, ADAMTS8, ADAMTS9, ADAMTSL1, ADAMTSL2, ADAMTSL3, ADAMTSL4, ADAMTSL5, ADAP1, ADAP2, ADAR, ADARB1, ADARB2, ADAT1,
ADAT2, ADAT3, ADCK1, ADCK2, ADCK5, ADCY10, ADCY3, ADCY4, ADCY5, ADCY6, ADCY7, ADCY9, ADCYAP1, ADCYAP1R1, ADD1, ADD2, ADD3, ADGRA1, ADGRA2, ADGRA3, ADGRB1, ADGRB2, ADGRB3, ADGRD1, ADGRD2,
ADGRE2, ADGRE3, ADGRE5, ADGRF1, ADGRF2P, ADGRF3, ADGRF4, ADGRG1, ADGRG3, ADGRG6, ADGRG7, ADGRL1, ADGRL2, ADGRL3, ADGRV1, ADH4, ADH5, ADH6, ADHFE1, ADI1, ADIPOQ, ADIPOR1, ADIPOR2, ADIRF, ADISSP,
ADK, ADM, ADM2, ADM5, ADNP, ADNP2, ADO, ADORA1, ADORA2A, ADORA2B, ADORA3, ADPGK, ADPRH, ADPRHL1, ADPRM, ADPRS, ADRA1A, ADRA1D, ADRA2A, ADRA2B, ADRA2C, ADRB1, ADRM1, ADSL, ADSS1,
ADSS2, ADTRP, AEBP1, AEBP2, AEN, AFAP1, AFAP1L1, AFAP1L2, AFDN, AFF1, AFF3, AFF4, AFG1L, AFG2A, AFG2B, AFG3L2, AFMID, AFP, AFTPH, AGA, AGAP1, AGAP2, AGAP3, AGBL2, AGBL3,
AGBL5, AGFG1, AGFG2, AGGF1, AGK, AGL, AGMAT, AGO1, AGO2, AGO3, AGO4, AGPAT1, AGPAT2, AGPAT3, AGPAT4, AGPAT5, AGPS, AGR2, AGR3, AGRN, AGT, AGTPBP1, AGTRAP, AGXT, AHCTF1,
AHCY, AHCYL1, AHCYL2, AHDC1, AHI1, AHNAK, AHNAK2, AHR, AHRR, AHSA1, AHSA2P, AHSG, AIDA, AIF1, AIF1L, AIFM1, AIFM2, AIFM3, AIG1, AIM2, AIMP1, AIMP2, AIP, AIPL1, AIRE,
AIRIM, AJAP1, AJM1, AJUBA, AK1, AK2, AK3, AK4, AK5, AK6, AK7, AK8, AK9, AKAIN1, AKAP1, AKAP10, AKAP11, AKAP12, AKAP13, AKAP17A, AKAP19, AKAP3, AKAP5, AKAP6, AKAP7,
AKAP8, AKAP8L, AKAP9, AKIP1, AKIRIN1, AKIRIN2, AKNA, AKNAD1, AKR1A1, AKR1B1, AKR1B10, AKR1B15, AKR1C1, AKR1C3, AKR1C4, AKR1D1, AKR7A2, AKT1, AKT1S1, AKT2, AKTIP, ALAD, ALAS1, ALB, ALCAM,
ALDH16A1, ALDH18A1, ALDH1A2, ALDH1B1, ALDH1L1, ALDH1L2, ALDH2, ALDH3A1, ALDH3A2, ALDH3B1, ALDH3B2, ALDH4A1, ALDH5A1, ALDH6A1, ALDH7A1, ALDH9A1, ALDOA, ALDOC, ALG1, ALG10, ALG10B, ALG11, ALG12, ALG13, ALG14,
ALG1L1P, ALG1L2, ALG2, ALG3, ALG5, ALG6, ALG8, ALG9, ALK, ALKAL1, ALKAL2, ALKBH1, ALKBH2, ALKBH3, ALKBH4, ALKBH5, ALKBH6, ALKBH7, ALKBH8, ALLC, ALMS1, ALOX12, ALOX12B, ALOX15, ALOX5,
ALOX5AP, ALOXE3, ALPK1, ALPK2, ALPL, ALS2, ALS2CL, ALX4, ALYREF, AMACR, AMBP, AMBRA1, AMD1, AMDHD1, AMDHD2, AMER1, AMER3, AMFR, AMH, AMIGO1, AMIGO2, AMIGO3, AMMECR1L, AMN, AMN1,
AMOT, AMOTL1, AMOTL2, AMPD2, AMPD3, AMPH, AMT, AMZ2, ANAPC1, ANAPC10, ANAPC11, ANAPC13, ANAPC15, ANAPC16, ANAPC2, ANAPC4, ANAPC5, ANAPC7, ANG, ANGEL1, ANGEL2, ANGPTL1, ANGPTL2, ANGPTL4, ANGPTL6,
ANGPTL8, ANK1, ANK2, ANK3, ANKAR, ANKDD1A, ANKEF1, ANKFY1, ANKH, ANKHD1, ANKHD1-EIF4EBP3, ANKIB1, ANKLE1, ANKLE2, ANKMY1, ANKMY2, ANKRA2, ANKRD1, ANKRD10, ANKRD11, ANKRD12, ANKRD13A, ANKRD13B, ANKRD13C, ANKRD13C-DT,
ANKRD13D, ANKRD16, ANKRD17, ANKRD18A, ANKRD18B, ANKRD2, ANKRD20A3P, ANKRD20A4P, ANKRD22, ANKRD23, ANKRD24, ANKRD26, ANKRD27, ANKRD28, ANKRD29, ANKRD30A, ANKRD31, ANKRD33, ANKRD33B, ANKRD34A, ANKRD34B, ANKRD36, ANKRD36B, ANKRD37, ANKRD39,
ANKRD40, ANKRD40CL, ANKRD42, ANKRD44, ANKRD45, ANKRD46, ANKRD49, ANKRD50, ANKRD52, ANKRD53, ANKRD54, ANKRD55, ANKRD6, ANKRD62, ANKRD63, ANKRD65, ANKRD7, ANKRD9, ANKS1A, ANKS1B, ANKS3, ANKS4B, ANKS6, ANKUB1, ANKZF1,
ANLN, ANO1, ANO10, ANO2, ANO3, ANO4, ANO6, ANO7, ANO8, ANO9, ANP32A, ANP32B, ANP32E, ANPEP, ANTKMT, ANTXR1, ANTXR2, ANTXRL, ANXA1, ANXA11, ANXA2, ANXA2R, ANXA3, ANXA4, ANXA5,
ANXA6, ANXA7, ANXA9, AOAH, AOC3, AOPEP, AOX1, AP1AR, AP1B1, AP1G1, AP1G2, AP1M1, AP1M2, AP1S1, AP1S2, AP1S3, AP2A1, AP2A2, AP2B1, AP2M1, AP2S1, AP3B1, AP3B2, AP3D1, AP3M1,
AP3M2, AP3S1, AP3S2, AP4B1, AP4E1, AP4M1, AP4S1, AP5B1, AP5M1, AP5S1, AP5Z1, APAF1, APBA1, APBA2, APBA3, APBB1, APBB1IP, APBB2, APBB3, APC, APC2, APCDD1, APEH, APELA, APEX1,
APEX2, APH1A, APH1B, API5, APIP, APLF, APLN, APLNR, APLP1, APLP2, APMAP, APOA1, APOA2, APOA5, APOB, APOBEC1, APOBEC2, APOBEC3B, APOBEC3C, APOBEC3D, APOBEC3H, APOBR, APOC1, APOC2, APOC3,
APOC4, APOD, APOE, APOF, APOH, APOL1, APOL2, APOL3, APOL6, APOLD1, APOM, APOO, APOOL, APP, APPBP2, APPL1, APPL2, APRT, APTX, AQP10, AQP11, AQP3, AQP5, AQP6, AQP7,
AQP8, AQP9, AQR, AR, ARAF, ARAP1, ARAP2, ARAP3, ARB2A, ARC, ARCN1, AREG, AREL1, ARF1, ARF3, ARF4, ARF5, ARF6, ARFGAP1, ARFGAP2, ARFGAP3, ARFGEF1, ARFGEF2, ARFGEF3, ARFIP1,
ARFIP2, ARFRP1, ARG1, ARG2, ARGLU1, ARHGAP1, ARHGAP10, ARHGAP11A, ARHGAP11B, ARHGAP12, ARHGAP15, ARHGAP17, ARHGAP18, ARHGAP19, ARHGAP20, ARHGAP21, ARHGAP22, ARHGAP23, ARHGAP24, ARHGAP25, ARHGAP26, ARHGAP27, ARHGAP28, ARHGAP29, ARHGAP30,
ARHGAP31, ARHGAP32, ARHGAP33, ARHGAP4, ARHGAP40, ARHGAP42, ARHGAP44, ARHGAP45, ARHGAP5, ARHGAP9, ARHGDIA, ARHGDIB, ARHGDIG, ARHGEF1, ARHGEF10, ARHGEF10L, ARHGEF11, ARHGEF12, ARHGEF15, ARHGEF16, ARHGEF17, ARHGEF18, ARHGEF19, ARHGEF2, ARHGEF25,
ARHGEF26, ARHGEF28, ARHGEF3, ARHGEF33, ARHGEF37, ARHGEF38, ARHGEF39, ARHGEF4, ARHGEF40, ARHGEF6, ARHGEF7, ARHGEF9, ARID1A, ARID1B, ARID2, ARID3A, ARID3B, ARID3C, ARID4A, ARID4B, ARID5A, ARID5B, ARIH1, ARIH2, ARIH2OS,
ARK2C, ARK2N, ARL1, ARL10, ARL11, ARL13B, ARL14, ARL14EP, ARL14EPL, ARL15, ARL16, ARL17A, ARL2, ARL2-SNX15, ARL2BP, ARL3, ARL4A, ARL4C, ARL4D, ARL5A, ARL5B, ARL5C, ARL6, ARL6IP1, ARL6IP4,
ARL6IP5, ARL6IP6, ARL8A, ARL8B, ARMC1, ARMC10, ARMC12, ARMC2, ARMC5, ARMC6, ARMC7, ARMC8, ARMC9, ARMCX2, ARMCX3, ARMCX4, ARMCX5, ARMH1, ARMH3, ARMH4, ARNT, ARNT2, ARPC1A, ARPC1B, ARPC2,
ARPC3, ARPC4, ARPC4-TTLL3, ARPC5, ARPC5L, ARPIN, ARPIN-AP3S2, ARPP19, ARPP21, ARRB1, ARRB2, ARRDC1, ARRDC2, ARRDC3, ARRDC4, ARSA, ARSB, ARSD, ARSF, ARSG, ARSJ, ARSK, ARSL, ART3, ART5,
ARTN, ARV1, ARVCF, ARX, ASAH1, ASAH2B, ASAP1, ASAP2, ASAP3, ASB1, ASB13, ASB16, ASB2, ASB3, ASB4, ASB6, ASB7, ASB8, ASB9, ASCC1, ASCC2, ASCC3, ASCL1, ASCL3, ASCL4,
ASDURF, ASF1A, ASF1B, ASGR1, ASGR2, ASH1L, ASH2L, ASIC1, ASIC2, ASIC3, ASIC4, ASIP, ASL, ASMTL, ASNS, ASNSD1, ASPDH, ASPH, ASPHD1, ASPHD2, ASPM, ASPNAT, ASPRV1, ASPSCR1, ASRGL1,
ASS1, ASTE1, ASTL, ASTN2, ASXL1, ASXL2, ASXL3, ATAD1, ATAD2, ATAD2B, ATAD3A, ATAD3B, ATAD3C, ATAD5, ATAT1, ATCAY, ATE1, ATF1, ATF2, ATF3, ATF4, ATF5, ATF6, ATF6B, ATF7,
ATF7-NPFF, ATF7IP, ATF7IP2, ATG10, ATG101, ATG12, ATG13, ATG14, ATG16L1, ATG16L2, ATG2A, ATG2B, ATG3, ATG4A, ATG4B, ATG4C, ATG4D, ATG5, ATG7, ATG9A, ATG9B, ATIC, ATL1, ATL2, ATL3,
ATM, ATMIN, ATN1, ATOH8, ATOSA, ATOSB, ATOX1, ATP10A, ATP10B, ATP10D, ATP11A, ATP11B, ATP11C, ATP13A1, ATP13A2, ATP13A3, ATP13A4, ATP1A1, ATP1A3, ATP1B1, ATP1B2, ATP1B3, ATP23, ATP2A2, ATP2A3,
ATP2B1, ATP2B4, ATP2C1, ATP2C2, ATP4A, ATP5F1A, ATP5F1B, ATP5F1C, ATP5F1D, ATP5F1E, ATP5IF1, ATP5MC1, ATP5MC2, ATP5MC3, ATP5ME, ATP5MF, ATP5MF-PTCD1, ATP5MG, ATP5MJ, ATP5MK, ATP5PB, ATP5PD, ATP5PF, ATP5PO, ATP6AP1,
ATP6AP1L, ATP6AP2, ATP6V0A1, ATP6V0A2, ATP6V0B, ATP6V0C, ATP6V0D1, ATP6V0D2, ATP6V0E1, ATP6V0E2, ATP6V1A, ATP6V1B1, ATP6V1B2, ATP6V1C1, ATP6V1C2, ATP6V1D, ATP6V1E1, ATP6V1E2, ATP6V1F, ATP6V1G1, ATP6V1G2, ATP6V1G2-DDX39B, ATP6V1H, ATP7A, ATP7B,
ATP8A1, ATP8A2, ATP8B1, ATP8B2, ATP8B3, ATP8B4, ATP9A, ATP9B, ATPAF1, ATPAF2, ATPSCKMT, ATR, ATRAID, ATRIP, ATRN, ATRNL1, ATRX, ATXN1, ATXN10, ATXN1L, ATXN2, ATXN2L, ATXN3, ATXN7, ATXN7L1,
ATXN7L2, ATXN7L3, ATXN7L3B, AUH, AUNIP, AUP1, AURKA, AURKAIP1, AURKB, AURKC, AUTS2, AVEN, AVIL, AVL9, AVP, AVPI1, AVPR1A, AVPR2, AXDND1, AXIN1, AXIN2, AXL, AZGP1, AZI2, AZIN1,
AZIN2, AZU1, B2M, B3GALNT1, B3GALNT2, B3GALT4, B3GALT5, B3GALT6, B3GAT1, B3GAT3, B3GLCT, B3GNT2, B3GNT3, B3GNT4, B3GNT5, B3GNT7, B3GNT8, B4GALNT1, B4GALNT2, B4GALNT3, B4GALT1, B4GALT2, B4GALT3, B4GALT4, B4GALT5,
B4GALT6, B4GALT7, B4GAT1, B9D1, B9D2, BAALC, BABAM1, BABAM2, BACE1, BACE2, BACH1, BACH2, BAD, BAG1, BAG2, BAG3, BAG4, BAG5, BAG6, BAHCC1, BAHD1, BAIAP2, BAIAP2L1, BAIAP2L2, BAIAP3,
BAK1, BAMBI, BANF1, BANK1, BANP, BAP1, BAP18, BARD1, BARHL1, BARHL2, BARX2, BASP1, BATF, BATF2, BATF3, BAX, BAZ1A, BAZ1B, BAZ2A, BAZ2B, BBC3, BBIP1, BBLN, BBOF1, BBOX1,
BBS1, BBS10, BBS12, BBS2, BBS4, BBS5, BBS7, BBS9, BBX, BCAM, BCAP29, BCAP31, BCAR1, BCAR3, BCAS1, BCAS2, BCAS3, BCAS4, BCAT1, BCAT2, BCCIP, BCDIN3D, BCHE, BCKDHA, BCKDHB,
BCKDK, BCL10, BCL11A, BCL11B, BCL2, BCL2A1, BCL2L1, BCL2L11, BCL2L12, BCL2L13, BCL2L2, BCL3, BCL6, BCL6B, BCL7A, BCL7B, BCL7C, BCL9, BCL9L, BCLAF1, BCO1, BCO2, BCOR, BCORL1, BCR,
BCS1L, BDH1, BDH2, BDKRB1, BDKRB2, BDNF, BDP1, BEAN1, BECN1, BEGAIN, BEND3, BEND4, BEND5, BEND6, BEST1, BEST2, BEST3, BET1, BET1L, BEX4, BFAR, BFSP1, BHLHA15, BHLHA9, BHLHE23,
BHLHE40, BHLHE41, BICD1, BICD2, BICDL1, BICDL2, BICRA, BICRAL, BID, BIK, BIN1, BIN2, BIN3, BIRC2, BIRC3, BIRC5, BIRC6, BIRC7, BIVM, BIVM-ERCC5, BKGD, BLCAP, BLK, BLM, BLMH,
BLNK, BLOC1S1, BLOC1S2, BLOC1S3, BLOC1S4, BLOC1S5, BLOC1S5-TXNDC5, BLOC1S6, BLTP1, BLTP2, BLTP3A, BLTP3B, BLVRA, BLVRB, BLZF1, BMAL1, BMAL2, BMERB1, BMF, BMI1, BMP1, BMP2K, BMP4, BMP6, BMP7,
BMP8A, BMP8B, BMPER, BMPR1A, BMPR2, BMS1, BNC1, BNC2, BNIP1, BNIP2, BNIP3, BNIP3L, BOD1, BOD1L1, BOK, BOLA1, BOLA3, BOP1, BORA, BORCS5, BORCS6, BORCS7, BORCS7-ASMT, BORCS8, BPGM,
BPHL, BPIFB1, BPIFB2, BPNT1, BPNT2, BPTF, BRAF, BRAP, BRAT1, BRCA1, BRCA2, BRCC3, BRD1, BRD10, BRD2, BRD3, BRD3OS, BRD4, BRD7, BRD8, BRD9, BRDT, BRF1, BRF2, BRI3,
BRI3BP, BRICD5, BRINP2, BRINP3, BRIP1, BRIX1, BRK1, BRME1, BRMS1, BRMS1L, BROX, BRPF1, BRPF3, BRSK1, BRSK2, BRWD1, BRWD3, BSCL2, BSDC1, BSG, BSN, BSND, BST1, BST2, BSX,
BTAF1, BTBD1, BTBD10, BTBD16, BTBD17, BTBD18, BTBD19, BTBD2, BTBD3, BTBD6, BTBD7, BTBD8, BTBD9, BTC, BTD, BTF3, BTF3L4, BTG1, BTG2, BTG3, BTG4, BTK, BTLA, BTN1A1, BTN2A1,
BTN2A2, BTN3A1, BTN3A2, BTN3A3, BTNL8, BTNL9, BTRC, BUB1, BUB1B, BUB3, BUD13, BUD23, BUD31, BYSL, BZW1, BZW2, C10orf143, C10orf67, C10orf71, C10orf90, C11orf21, C11orf24, C11orf52, C11orf65, C11orf68,
C11orf71, C11orf86, C11orf91, C11orf96, C11orf97, C11orf98, C12orf42, C12orf43, C12orf57, C12orf60, C12orf76, C14orf119, C14orf132, C14orf180, C14orf93, C15orf40, C15orf61, C15orf62, C16orf46, C16orf54, C16orf86, C16orf95, C17orf100, C17orf107, C17orf113,
C17orf58, C17orf67, C17orf75, C18orf21, C18orf32, C18orf54, C19orf12, C19orf25, C19orf33, C19orf38, C19orf44, C19orf47, C19orf48P, C19orf53, C19orf67, C19orf73, C19orf81, C19orf84, C1D, C1GALT1, C1GALT1C1, C1GALT1C1L, C1orf105, C1orf116, C1orf122,
C1orf159, C1orf174, C1orf198, C1orf21, C1orf210, C1orf216, C1orf232, C1orf35, C1orf50, C1orf52, C1orf53, C1orf54, C1orf56, C1orf74, C1QBP, C1QC, C1QL1, C1QL2, C1QL4, C1QTNF1, C1QTNF12, C1QTNF2, C1QTNF3, C1QTNF6, C1QTNF8,
C1R, C1RL, C1S, C2, C20orf141, C20orf203, C20orf204, C20orf96, C21orf58, C21orf91, C22orf15, C22orf23, C22orf31, C22orf39, C22orf46P, C2CD2, C2CD2L, C2CD3, C2CD4A, C2CD4B, C2CD4C, C2CD5, C2orf15, C2orf42, C2orf68,
C2orf69, C2orf72, C2orf76, C2orf78, C2orf81, C2orf92, C3, C3AR1, C3orf18, C3orf36, C3orf38, C3orf49, C3orf52, C3orf62, C3orf70, C3orf80, C3orf85, C3orf86P, C4BPA, C4BPB, C4orf33, C4orf36, C4orf46, C4orf50, C4orf51,
C5, C5AR1, C5AR2, C5orf15, C5orf22, C5orf24, C5orf34, C5orf47, C5orf52, C5orf63, C6orf118, C6orf120, C6orf136, C6orf141, C6orf47, C6orf52, C6orf58, C6orf62, C6orf89, C7orf25, C7orf57, C8A, C8G, C8orf33, C8orf34,
C8orf44, C8orf48, C8orf58, C8orf76, C8orf82, C8orf88, C9, C9orf152, C9orf40, C9orf43, C9orf72, C9orf78, C9orf85, CA1, CA10, CA11, CA12, CA13, CA14, CA2, CA3, CA4, CA5A, CA7, CA8,
CA9, CAAP1, CAB39, CAB39L, CABCOCO1, CABIN1, CABLES1, CABLES2, CABP1, CABP4, CABP5, CABP7, CABS1, CABYR, CACFD1, CACHD1, CACNA1A, CACNA1B, CACNA1C, CACNA1D, CACNA1E, CACNA1F, CACNA1G, CACNA1H, CACNA1S,
CACNA2D1, CACNA2D2, CACNA2D3, CACNA2D4, CACNB1, CACNB3, CACNB4, CACNG2, CACNG4, CACNG6, CACNG7, CACNG8, CACTIN, CACUL1, CACYBP, CAD, CADM1, CADM2, CADM3, CADM4, CADPS, CADPS2, CAGE1, CALB1, CALB2,
CALCA, CALCB, CALCOCO1, CALCOCO2, CALCRL, CALD1, CALHM2, CALHM6, CALM1, CALM2, CALM3, CALML4, CALN1, CALR, CALR3, CALU, CALY, CAMK1, CAMK1D, CAMK2B, CAMK2D, CAMK2G, CAMK2N1, CAMK2N2, CAMK4,
CAMKK1, CAMKK2, CAMKMT, CAMKV, CAMLG, CAMP, CAMSAP1, CAMSAP2, CAMTA1, CAMTA2, CAND1, CANT1, CANX, CAP1, CAP2, CAPG, CAPN1, CAPN10, CAPN11, CAPN12, CAPN14, CAPN15, CAPN2, CAPN3, CAPN5,
CAPN7, CAPN8, CAPNS1, CAPRIN1, CAPRIN2, CAPS2, CAPSL, CAPZA1, CAPZA2, CAPZB, CARD10, CARD11, CARD14, CARD19, CARD8, CARD9, CARF, CARHSP1, CARINH, CARM1, CARMIL1, CARMIL2, CARMIL3, CARNMT1, CARS1,
CARS2, CASC3, CASD1, CASK, CASKIN1, CASKIN2, CASP10, CASP12, CASP2, CASP3, CASP4, CASP5, CASP6, CASP7, CASP8, CASP9, CASS4, CAST, CASTOR1, CASTOR3P, CASZ1, CAT, CATIP, CATSPER1, CATSPER4,
CATSPERB, CATSPERD, CATSPERE, CATSPERG, CATSPERQ, CATSPERZ, CAV1, CAVIN1, CBARP, CBFA2T2, CBFA2T3, CBFB, CBL, CBLB, CBLC, CBLL1, CBLN1, CBLN2, CBLN3, CBLN4, CBR1, CBR3, CBR4, CBS, CBX1,
CBX2, CBX3, CBX4, CBX5, CBX6, CBX7, CBX8, CBY1, CBY3, CC2D1A, CC2D1B, CC2D2A, CC2D2B, CCAR1, CCAR2, CCBE1, CCDC102A, CCDC102B, CCDC106, CCDC107, CCDC110, CCDC116, CCDC117, CCDC12, CCDC121,
CCDC122, CCDC124, CCDC125, CCDC126, CCDC127, CCDC13, CCDC134, CCDC136, CCDC137, CCDC138, CCDC14, CCDC140, CCDC141, CCDC142, CCDC144A, CCDC144NL, CCDC146, CCDC148, CCDC15, CCDC150, CCDC152, CCDC154, CCDC157, CCDC159, CCDC163,
CCDC166, CCDC167, CCDC170, CCDC171, CCDC174, CCDC175, CCDC177, CCDC178, CCDC18, CCDC181, CCDC183, CCDC184, CCDC186, CCDC187, CCDC190, CCDC191, CCDC192, CCDC194, CCDC196, CCDC198, CCDC22, CCDC24, CCDC25, CCDC27, CCDC28A,
CCDC28A-AS1, CCDC28B, CCDC3, CCDC30, CCDC32, CCDC33, CCDC34, CCDC38, CCDC39, CCDC40, CCDC42, CCDC43, CCDC47, CCDC51, CCDC57, CCDC59, CCDC6, CCDC61, CCDC66, CCDC68, CCDC69, CCDC7, CCDC71, CCDC71L, CCDC73,
CCDC74A, CCDC77, CCDC78, CCDC8, CCDC82, CCDC83, CCDC85A, CCDC85B, CCDC85C, CCDC86, CCDC87, CCDC88A, CCDC88B, CCDC88C, CCDC9, CCDC90B, CCDC91, CCDC92, CCDC93, CCDC97, CCDC9B, CCER1, CCER2, CCHCR1, CCKAR,
CCL15, CCL15-CCL14, CCL16, CCL2, CCL20, CCL21, CCL22, CCL27, CCL3, CCL4, CCL5, CCM2, CCN1, CCN2, CCN5, CCN6, CCNA2, CCNB1, CCNB1IP1, CCNB2, CCNB3, CCNC, CCND1, CCND2, CCND3,
CCNDBP1, CCNE1, CCNE2, CCNF, CCNG1, CCNG2, CCNH, CCNI, CCNI2, CCNJ, CCNJL, CCNK, CCNL1, CCNL2, CCNO, CCNP, CCNQ, CCNT1, CCNT2, CCNY, CCNYL1, CCP110, CCPG1, CCR1, CCR10,
CCR2, CCR4, CCR5, CCR7, CCRL2, CCS, CCSAP, CCSER2, CCT2, CCT3, CCT4, CCT5, CCT6A, CCT6B, CCT7, CCT8, CCZ1, CCZ1B, CD101, CD109, CD151, CD163, CD163L1, CD164, CD164L2,
CD177, CD19, CD1D, CD1E, CD2, CD200, CD200R1, CD200R1L, CD207, CD209, CD22, CD226, CD24, CD247, CD248, CD27, CD274, CD276, CD28, CD2AP, CD2BP2, CD300C, CD300LD, CD300LG, CD302,
CD320, CD33, CD37, CD38, CD3D, CD3E, CD3G, CD4, CD40LG, CD44, CD46, CD47, CD48, CD5, CD52, CD53, CD55, CD58, CD59, CD6, CD63, CD68, CD69, CD7, CD70,
CD72, CD74, CD79A, CD79B, CD80, CD81, CD82, CD83, CD84, CD86, CD8A, CD9, CD93, CD96, CD99, CD99L2, CDADC1, CDAN1, CDC123, CDC14A, CDC14B, CDC16, CDC20, CDC20B, CDC23,
CDC25A, CDC25B, CDC25C, CDC26, CDC27, CDC34, CDC37, CDC37L1, CDC40, CDC42, CDC42BPA, CDC42BPB, CDC42BPG, CDC42EP1, CDC42EP2, CDC42EP3, CDC42EP4, CDC42EP5, CDC42SE1, CDC42SE2, CDC45, CDC50A, CDC50B, CDC5L, CDC6,
CDC7, CDC73, CDCA2, CDCA3, CDCA4, CDCA5, CDCA7, CDCA7L, CDCA8, CDCP1, CDCP2, CDH1, CDH10, CDH11, CDH15, CDH17, CDH2, CDH22, CDH23, CDH24, CDH26, CDH3, CDH4, CDHR1, CDHR2,
CDHR3, CDHR4, CDIN1, CDIP1, CDIPT, CDK1, CDK10, CDK11A, CDK11B, CDK12, CDK13, CDK14, CDK16, CDK17, CDK18, CDK19, CDK2, CDK20, CDK2AP1, CDK2AP2, CDK3, CDK4, CDK5, CDK5R1, CDK5R2,
CDK5RAP1, CDK5RAP2, CDK5RAP3, CDK6, CDK7, CDK8, CDK9, CDKAL1, CDKL1, CDKL3, CDKL4, CDKL5, CDKN1A, CDKN1B, CDKN1C, CDKN2A, CDKN2AIP, CDKN2B, CDKN2C, CDKN2D, CDKN3, CDNF, CDO1, CDON, CDPF1,
CDR2, CDR2L, CDS1, CDS2, CDT1, CDV3, CDX2, CDYL, CEACAM1, CEACAM21, CEACAM3, CEBPA, CEBPB, CEBPD, CEBPE, CEBPG, CEBPZ, CEBPZOS, CECR2, CEL, CELF1, CELF2, CELF3, CELF4, CELF5,
CELF6, CELSR1, CELSR2, CELSR3, CEMIP, CEMIP2, CEMP1, CENATAC, CEND1, CENPA, CENPB, CENPBD1P, CENPC, CENPE, CENPF, CENPH, CENPI, CENPK, CENPL, CENPM, CENPN, CENPO, CENPP, CENPQ, CENPS,
CENPS-CORT, CENPT, CENPU, CENPV, CENPW, CENPX, CEP104, CEP112, CEP120, CEP126, CEP128, CEP131, CEP135, CEP15, CEP152, CEP162, CEP164, CEP170, CEP170B, CEP19, CEP192, CEP20, CEP250, CEP290, CEP295,
CEP295NL, CEP350, CEP41, CEP43, CEP44, CEP55, CEP57, CEP57L1, CEP63, CEP68, CEP70, CEP72, CEP76, CEP78, CEP83, CEP85, CEP85L, CEP89, CEP95, CEP97, CEPT1, CERCAM, CERK, CERS2, CERS4,
CERS5, CERS6, CERT1, CES1, CES2, CES3, CES4A, CES5A, CETN1, CETN2, CETN3, CETP, CFAP100, CFAP119, CFAP126, CFAP141, CFAP144, CFAP157, CFAP161, CFAP184, CFAP20, CFAP206, CFAP20DC, CFAP210, CFAP221,
CFAP251, CFAP263, CFAP276, CFAP298, CFAP298-TCP10L, CFAP299, CFAP300, CFAP36, CFAP410, CFAP418, CFAP43, CFAP45, CFAP46, CFAP52, CFAP53, CFAP54, CFAP57, CFAP58, CFAP61, CFAP65, CFAP68, CFAP69, CFAP70, CFAP74, CFAP77,
CFAP90, CFAP92, CFAP95, CFAP96, CFAP97, CFAP97D1, CFAP97D2, CFAP99, CFB, CFDP1, CFH, CFHR5, CFI, CFL1, CFL2, CFLAR, CFTR, CGAS, CGB1, CGB2, CGB7, CGGBP1, CGN, CGRRF1, CH25H,
CHAC1, CHAC2, CHAD, CHADL, CHAF1A, CHAF1B, CHAMP1, CHAT, CHCHD1, CHCHD10, CHCHD2, CHCHD3, CHCHD4, CHCHD5, CHCHD6, CHCHD7, CHCT1, CHD1, CHD1L, CHD2, CHD3, CHD4, CHD5, CHD6, CHD7,
CHD8, CHD9, CHDH, CHEK1, CHEK2, CHERP, CHFR, CHGA, CHI3L2, CHIC1, CHIC2, CHID1, CHIT1, CHKA, CHKB, CHKB-CPT1B, CHLSN, CHM, CHML, CHMP1A, CHMP1B, CHMP2A, CHMP2B, CHMP3, CHMP4A,
CHMP4B, CHMP4C, CHMP5, CHMP6, CHMP7, CHN1, CHN2, CHORDC1, CHP1, CHPF, CHPF2, CHPT1, CHRAC1, CHRD, CHRDL2, CHRM1, CHRM3, CHRM5, CHRNA1, CHRNA2, CHRNA3, CHRNA4, CHRNA5, CHRNA7, CHRNA9,
CHRNB1, CHRNB2, CHRNB4, CHRND, CHRNE, CHST1, CHST10, CHST11, CHST12, CHST13, CHST14, CHST15, CHST2, CHST3, CHST5, CHST6, CHST7, CHST8, CHSY1, CHSY3, CHTF18, CHTF8, CHTOP, CHUK, CHURC1,
CHURC1-FNTB, CIAO1, CIAO2A, CIAO2B, CIAO3, CIAPIN1, CIART, CIB1, CIB2, CIB4, CIC, CIDEA, CIDEB, CIDEC, CIITA, CILK1, CILP, CIMAP1B, CIMAP1C, CIMAP3, CIMIP1, CIMIP2C, CIMIP4, CIMIP5, CIMIP6,
CINP, CIP2A, CIPC, CIRBP, CIROP, CIRSR, CISD1, CISD2, CISD3, CISH, CIT, CITED1, CITED2, CITED4, CIZ1, CKAP2, CKAP2L, CKAP5, CKB, CKLF, CKLF-CMTM1, CKM, CKS1B, CKS2, CLASP1,
CLASP2, CLASRP, CLBA1, CLCA1, CLCC1, CLCF1, CLCN2, CLCN3, CLCN5, CLCN6, CLCN7, CLCNKA, CLDN1, CLDN10, CLDN12, CLDN14, CLDN15, CLDN16, CLDN19, CLDN2, CLDN23, CLDN3, CLDN4, CLDN5, CLDN6,
CLDN7, CLDN8, CLDN9, CLDND1, CLDND2, CLEC10A, CLEC11A, CLEC12A, CLEC12B, CLEC16A, CLEC17A, CLEC2B, CLEC2D, CLEC2L, CLEC4M, CLEC7A, CLEC9A, CLECL1, CLGN, CLHC1, CLIC1, CLIC3, CLIC4, CLIC6, CLINT1,
CLIP1, CLIP2, CLIP4, CLK1, CLK2, CLK3, CLK4, CLMB, CLMN, CLMP, CLN3, CLN5, CLN6, CLN8, CLNK, CLNS1A, CLOCK, CLP1, CLPB, CLPP, CLPS, CLPSL1, CLPSL2, CLPTM1, CLPTM1L,
CLPX, CLRN2, CLSPN, CLSTN1, CLSTN2, CLSTN3, CLTA, CLTB, CLTC, CLTCL1, CLU, CLUH, CLUL1, CLYBL, CMAS, CMBL, CMC1, CMC2, CMC4, CMIP, CMKLR2, CMPK1, CMPK2, CMSS1, CMTM3,
CMTM4, CMTM5, CMTM6, CMTM7, CMTM8, CMTR1, CMTR2, CMYA5, CNBD1, CNBD2, CNBP, CNDP2, CNEP1R1, CNGA1, CNGA4, CNGB1, CNIH1, CNIH2, CNIH3, CNIH4, CNKSR1, CNKSR3, CNN1, CNN2, CNN3,
CNNM1, CNNM2, CNNM3, CNNM4, CNOT1, CNOT10, CNOT11, CNOT12, CNOT2, CNOT3, CNOT4, CNOT6, CNOT6L, CNOT7, CNOT8, CNOT9, CNP, CNPPD1, CNPY2, CNPY3, CNPY4, CNR1, CNR2, CNRIP1, CNST,
CNTD1, CNTFR, CNTLN, CNTN1, CNTN2, CNTN4, CNTNAP1, CNTNAP2, CNTNAP5, CNTRL, CNTROB, COA1, COA3, COA4, COA5, COA6, COA7, COA8, COASY, COBL, COBLL1, COCH, COG1, COG2, COG3,
COG4, COG5, COG6, COG7, COG8, COIL, COL10A1, COL11A2, COL12A1, COL13A1, COL14A1, COL15A1, COL16A1, COL17A1, COL18A1, COL19A1, COL1A1, COL1A2, COL20A1, COL22A1, COL23A1, COL26A1, COL27A1, COL28A1, COL2A1,
COL4A1, COL4A2, COL4A3, COL4A4, COL4A5, COL4A6, COL5A1, COL6A1, COL6A2, COL7A1, COL8A2, COL9A1, COL9A2, COL9A3, COLEC11, COLGALT1, COLGALT2, COMMD1, COMMD10, COMMD2, COMMD3, COMMD3-BMI1, COMMD4, COMMD5, COMMD6,
COMMD7, COMMD8, COMMD9, COMP, COMT, COMTD1, COP1, COPA, COPB1, COPB2, COPE, COPG1, COPG2, COPRS, COPS2, COPS3, COPS4, COPS5, COPS6, COPS7A, COPS7B, COPS8, COPS9, COPZ1, COPZ2,
COQ10A, COQ10B, COQ2, COQ3, COQ4, COQ5, COQ6, COQ7, COQ8A, COQ8B, COQ9, CORIN, CORO1A, CORO1B, CORO1C, CORO2A, CORO2B, CORO6, CORO7, CORO7-PAM16, COTL1, COX10, COX11, COX14, COX15,
COX16, COX17, COX18, COX19, COX20, COX4I1, COX5A, COX5B, COX6A1, COX6B1, COX6C, COX7A2, COX7A2L, COX7B, COX7B2, COX7C, COX8A, COXFA4, COXFA4L2, COXFA4L3, CP, CPA3, CPA4, CPA6, CPAMD8,
CPAP, CPB2, CPD, CPE, CPEB1, CPEB2, CPEB3, CPEB4, CPED1, CPLANE1, CPLANE2, CPLX1, CPLX2, CPM, CPN1, CPN2, CPNE1, CPNE2, CPNE3, CPNE5, CPNE6, CPNE7, CPNE8, CPOX, CPPED1,
CPQ, CPS1, CPSF1, CPSF2, CPSF3, CPSF4, CPSF4L, CPSF6, CPSF7, CPT1A, CPT1B, CPT1C, CPT2, CPTP, CPVL, CPXM1, CPXM2, CR2, CRABP1, CRABP2, CRACD, CRACDL, CRACR2A, CRACR2B, CRADD,
CRAMP1, CRAT, CRB1, CRB2, CRB3, CRBN, CRCP, CREB1, CREB3, CREB3L1, CREB3L2, CREB3L3, CREB3L4, CREB5, CREBBP, CREBL2, CREBRF, CREBZF, CREG1, CREG2, CRELD1, CRELD2, CREM, CRHR1, CRIM1,
CRIP1, CRIP2, CRIP3, CRIPAK, CRIPT, CRIPTO, CRISP1, CRISP3, CRISPLD1, CRISPLD2, CRK, CRKL, CRLF1, CRLF2, CRLF3, CRLS1, CRNKL1, CROCC, CROT, CRPPA, CRTAC1, CRTAM, CRTAP, CRTC1, CRTC2,
CRTC3, CRY1, CRY2, CRYAB, CRYBA2, CRYBB1, CRYBG1, CRYBG2, CRYBG3, CRYGC, CRYGN, CRYGS, CRYL1, CRYM, CRYZ, CRYZL1, CS, CSAD, CSAG1, CSDE1, CSE1L, CSF1, CSF1R, CSF2RB, CSF3,
CSF3R, CSGALNACT1, CSGALNACT2, CSHL1, CSK, CSKMT, CSMD1, CSMD2, CSMD3, CSNK1A1, CSNK1A1L, CSNK1D, CSNK1E, CSNK1G1, CSNK1G2, CSNK1G3, CSNK2A1, CSNK2A2, CSNK2B, CSPG4, CSPP1, CSRNP1, CSRNP2, CSRNP3, CSRP1,
CSRP2, CST3, CST4, CST6, CST7, CST8, CST9, CSTB, CSTF1, CSTF2, CSTF2T, CSTF3, CSTPP1, CT45A1, CT45A10, CT55, CT62, CT83, CTBP1, CTBP2, CTBS, CTC1, CTCF, CTCFL, CTDNEP1,
CTDP1, CTDSP1, CTDSP2, CTDSPL, CTDSPL2, CTF1, CTH, CTHRC1, CTIF, CTNNA1, CTNNA2, CTNNA3, CTNNAL1, CTNNB1, CTNNBIP1, CTNNBL1, CTNND1, CTNND2, CTNS, CTPS1, CTPS2, CTR9, CTRB1, CTRB2, CTRL,
CTSA, CTSB, CTSC, CTSD, CTSE, CTSF, CTSG, CTSH, CTSK, CTSL, CTSO, CTSS, CTSV, CTSW, CTSZ, CTTN, CTTNBP2, CTTNBP2NL, CTU1, CTU2, CTXN2, CTXND1, CTXND2, CUEDC1, CUEDC2

Transcription factor: GABPA (GA binding protein transcription factor subunit alpha)
